Organism: Caenorhabditis elegans
Source: Gene Ontology annotations
Aspect: biological process
Evidence codes: IMP mutant phenotype

Genes annotated directly (1):
- paqr-2 (Adiponectin receptor protein): involved in, IMP PMID:21712952

GO term: tail spike morphogenesis
The process in which the nematode tail spike is generated and organized. An example of this process is seen in C. elegans, where the tapered tail spike is formed during embryogenesis by a filamentous process that passes posteriorly through hyp10, the tail ventral hypodermis; the filamentous process is formed by a binucleate cell, the tail-spike cell, that subsequently undergoes programmed cell death.
Identifier: GO:1990522
Parent terms: is a anatomical structure morphogenesis
